Set: intermediate stratum of DTTh
Species: Mus musculus
Database: Enrichr library Allen Brain Atlas
Set type: genes expressed above or below the brain average in a brain structure
Resource: http://www.brain-map.org/

Up-regulated or higher (301):
Extl3, Gtf2ird1, Pstpip1, Pou5f2, Rab4a, Tiam1, Rasgef1b, Eml3, Xylt2, Rbfox1, Gpr153, Acsl3, Adamts19, Palld, Tafa4, Ccdc134, Nkd1, Ptpn4, Arl3, Far2, L1cam, Chst8, Trpm6, Atp11c, Adarb1,
Ero1b, Osbpl3, Tln2, Irs2, Kcnip4, Nrip3, Phlpp1, Cxcl5, Prkg2, F2r, Cacna1c, Ift57, Abhd12b, Tmprss3, Zdhhc11, Synj2, Adgrf5, Mif4gd, Vipr2, Tbck, AIM1, Inpp5a, Clmn, Cacnb2, Flnb,
Abca9, Epha8, Epn3, Angptl2, Nek1, Hmmr, Epo, Nherf1, Wnt3, Fras1, Rgs8, Vav3, Samd5, Chrna4, Tbc1d25, Ddah1, Gpc1, Tmem131, Adgra1, Fzd6, Cd8b1, Id4, Ttc19, Snx29, Slitrk6,
Setd7, Fign, Pmvk, Rassf3, Sik3, Gpr12, Tgds, Trpm2, Fhdc1, Wnk2, Rgs16, Rbms1, Fgd3, Rhou, C9ORF142, Ddhd1, Ctnnbip1, Rnf220, Ybey, Fryl, Capn10, Arhgap28, Osbpl5, Gpr4, Sptlc2,
Agfg1, Gabrd, Kcnj12, Adamts15, Ppfibp1, Myh13, Tspan14, Socs6, Rab37, Amotl1, Nin, Phactr4, Ptar1, Rspo1, Prox1, Bok, Grk5, Tmem163, Shank3, Oas2, Trpc3, Hexim1, Ccm2, Irag1, Cbx8,
Gdpd5, Slc25a37, Lrtm2, LHFP, Fads6, Kcnq3, Ntng1, Avpi1, Irf8, Fah, Zfp804a, Scai, Lamp2, Tekt5, Ppp4r4, Drd3, Dnaaf19, Gsto2, Zdhhc22, Ptpn3, Phactr2, Rell1, Cntn4, Cacna1g, Plekhg1,
Inpp4b, Gss, Grm1, Shisa6, Rreb1, Marco, Zfp423, Ankrd34c, Adra2b, Shc1, Akap10, Cnksr3, Glrx2, Foxi3, Pde7b, Snapc5, B4galt5, Vwc2, Ogg1, Afap1, Shc3, Cit, Ramp3, Slc23a2, Epha1,
Gdf11, Lypd6, Mical2, Zfp579, Kdm3b, Tanc1, Anapc7, Trpv4, Mefv, Iqce, Zic1, Galnt17, Tlcd4, Chst11, Zap70, Retreg1, Vangl1, Krt18, Ppp2r5d, Pdp1, Themis, Plcb4, Rims3, Nfe2l3, Rrad,
Rims2, Zmat4, Prkcd, Kcnj9, Zfhx3, Ehbp1, Akr1e1, Gbx2, Rorb, Tcf7l2, Elmo1, Ccdc136, SLC35E2B, Entrep1, Syt9, Prkch, Myo5c, Mrps28, Kcnc2, Uros, Cbx4, Iyd, Rttn, Apbb2, Pcdhgc3,
Scube2, Ctnnd1, Hrh3, Arid5a, Chrnb2, Gjc1, Lrrtm1, Gbe1, Mrgprd, Cacng5, Frmd4a, Fam110b, Paqr8, Tlr9, Kcna4, Adarb2, Arsa, Tspan33, Olr1, Secisbp2l, Sh3d19, Slc29a1, Nt5dc3, Iah1, Srgap1,
Crybb3, Ctnnb1, Timp3, Tnnt1, Fem1c, Rhobtb3, Eml1, Rasl11a, BOD1L1, Slc11a1, Grid2ip, Fam20c, Nup37, Shisal1, Ptpn7, Ppard, St3gal4, Atp10a, Pcp4, Nrl, Ifnb1, Pakap, Myo1b, Igf1r, Gabra4,
Ogfrl1, Lef1, Awat2, Opn3, Spock3, Arl5c, Tpd52l1, Maob, Sdk2, Sash1, Tspan9, Cd3d, TP63, Pappa2, Cdyl, Creg1, Esyt2, Kitl, Plekha7, Rora, Col6a6, Glipr2, Septin10, C2ORF88, Sema6a,
Cwh43

Down-regulated or lower (300):
Lmo2, Stard3nl, Garin5a, Fgfr1, Sgcd, Entpd6, Chst15, Pcdh7, Impa2, Mfsd6, Nutf2, Lhx4, Ctss, Ubr1, Slc7a5, Lair1, Pax9, Cdkn2c, Mthfd2, Cfap68, C18ORF54, Col11a1, Adra1a, Ctdspl, Gmds,
Cdkn2b, Prelid3a, Cdx2, Il22ra1, Erp29, Rps12, Rcan1, Ilkap, P3h1, Tfap2b, Igfbp6, Mid1, Cnr1, Foxb1, Tnpo1, Xbp1, Brd3, Psmd12, Snai2, Vkorc1, Lysmd3, Gmppa, Sema3a, Gpt, Cog5,
Dlg2, Kcnt1, Ldoc1, Aurkc, Ppm1d, Ints8, Crh, Art5, TAS2R7, Hdac7, Zdhhc20, Neurl1a, Kcnc4, Vamp4, Katnal2, Nfxl1, Nsmce1, Phyhipl, Mc4r, Rgs10, Sv2c, Itfg1, Gcnt2, Rnps1, Crhr1,
Rpl37a, Atp6v0a4, Pigp, Pfkfb4, Arnt2, Dscam, Adcy7, Alcam, Kcnv2, Sgpp1, Il2rb, Fscn2, Mest, Asphd2, Smg5, Pgd, Cygb, Ido1, Gse1, Slc22a13, Adam33, Tle1, Slc6a15, Kit, Rimklb,
Sla, Apoc2, Sfrp1, Nptx1, Dip2c, Chek1, Ppp1r7, Lztfl1, Rgs1, Ssbp2, AKR1C3, Slc5a7, Mpp4, Pde1c, Slc5a3, Lhx5, Slc25a14, Hcrtr1, Eif3k, Tpbg, Scg3, Slc9a6, Pgrmc2, Melk, Rc3h1,
Adgrl2, Lman2l, Rwdd2b, Slc5a11, C1galt1, Rapgef4, Tmem131l, Ppp2r2b, Rabl3, Ndst4, Slc9a5, Cdkn1a, Trerf1, Hcn1, Snrnp27, Pcgf6, Pals1, Erbb4, Nufip1, Srgap3, Oxa1l, Snx17, Pid1, Aldh1l2, Syt12,
Maml3, Slit2, Rpap1, Dgkd, Atp2b4, Doc2a, Spns2, Cdc7, Tmtc1, KIAA0895, C12ORF43, Bach1, Mapre1, Neu2, Pold2, Marchf4, Clec12a, Snx11, Penk, Rtl5, Reln, Slc26a8, Atp8a1, Radil, Acp6,
Rasgef1c, Vps26b, Abhd11, Gba1, Slc19a2, Mtss2, Gtf2a1, Nudt16, Hpca, Mcrip2, LGALS9B, Mob3b, Pxn, Pla2g2c, Col6a2, Gmps, Vip, Golga7b, Slc9a9, Tulp4, Pak6, Lmna, Glcci1, Fhl5, Syn3,
Serpini1, Trpc5, Kifc1, Cabp7, Slc33a1, Rps10, Pde3b, Tat, Psd, Cacna1e, Grem2, Atp13a3, Ebf1, KIAA1522, Peg10, Hspa14, Pfkfb3, Slc27a2, Ptpru, Pcsk1, Vangl2, Gmip, Gtf2h2, Flrt3, Gfpt2,
Rhoq, Arhgap33, Gmfb, Slc26a6, Fundc1, Birc5, Erap1, Iqsec3, Slc6a1, Cntnap4, Rnf139, Tmem117, Arpc2, Stx19, Afdn, Psenen, Grxcr2, Aimp2, Ptch1, Ssbp3, Fosl2, Tmem128, Cpa1, Ssh2, Gpr85,
Coq4, Rnf40, Insyn2a, Dmbx1, Zdhhc13, Col6a1, Zg16, Negr1, Nynrin, Dhrs7, Bcl10, Itpkc, Best2, Rps19, Gpr171, Cblc, Slc22a5, Fxyd6, Onecut2, Mboat7, Cripto, Ryr2, Ttll12, Stk40, Pabpc4,
Parm1, Svop, Prmt2, Usp25, Washc1, Ints7, Ngef, Soat2, Acat2, Mab21l1, Tor1a, Tram2, Lsm2, S100a10, Scamp3, S1pr1, Btk, Agfg2, Sorcs1, Ets2, Ccr6, Mlc1, Det1, Aff4, Brd8
